muscle cell of larval prothoracic ventral intersegmental muscle 3
Drosophila melanogaster, Alliance of Genome Resources curated wild-type expression

Any muscle cell (FBbt:00005074) that is part of some larval prothoracic ventral intersegmental muscle 3 (FBbt:00058348).

Identifier: FBbt:00000517
Synonyms: muscle cell of prothoracic-metathoracic muscle 2; pmm2 cell; VIS3 cell
Parent terms: is a larval thoracic ventral intersegmental muscle cell; part of larval prothoracic ventral intersegmental muscle 3

Genes expressed here (1):
- Ptx1 (Ptx1): (embryonic stage 16, in situ reporter) PMID:9431811
